spliceosome pathway
Rattus norvegicus, Rat Genome Database Pathway Ontology annotations

The spliceosome is a multimegadalton ribonucleoprotein complex that removes the exons to produce the mature mRNA, including several mature mRNAs from a single RNA transcript via alternative splicing. A complex assembly/disassembly  pathway mediates the two chemical steps of a splicing event.  lncRNAs are also frequently spliced.

Identifier: PW:0001073
Parent terms: is a mRNA maturation pathway; is a lncRNA maturation pathway
Evidence codes: IEA electronic annotation; ISO sequence orthology

Genes annotated directly (111):
- Ppih (peptidylprolyl isomerase H): IEA from KEGG; ISO PMID:18544344
- Slu7 (spliceosome associated SLU7): IEA from KEGG; ISO PMID:24452469
- Sart3 (spliceosome associated factor 3, U4/U6 recycling protein): ISO PMID:23592432
- Lsm2 (LSM2 homolog, U6 small nuclear RNA and mRNA degradation associated): IEA from KEGG; ISO PMID:17537823; ISO PMID:19239890
- Cdc5l (cell division cycle 5-like): IEA from KEGG; ISO PMID:23742842
- Snrpc (small nuclear ribonucleoprotein polypeptide C): IEA from KEGG; ISO PMID:23592432
- Srsf7 (serine and arginine rich splicing factor 7): ISO PMID:17537823; ISO PMID:19239890
- Bcas2 (BCAS2, pre-mRNA processing factor): IEA from KEGG; ISO PMID:23742842
- Snrpf (small nuclear ribonucleoprotein polypeptide F): IEA from KEGG; ISO PMID:17537823; ISO PMID:19239890
- Hnrnph1 (heterogeneous nuclear ribonucleoprotein H1): ISO PMID:17537823
- Lsm7 (LSM7 homolog, U6 small nuclear RNA and mRNA degradation associated): IEA from KEGG; ISO PMID:17537823; ISO PMID:19239890
- Eif4a3 (eukaryotic translation initiation factor 4A3): IEA from KEGG; ISO PMID:15145352
- Ppil3 (peptidylprolyl isomerase like 3): ISO PMID:18544344
- Hnrnpab (heterogeneous nuclear ribonucleoprotein A/B): ISO PMID:17537823
- Plrg1 (pleiotropic regulator 1): IEA from KEGG; ISO PMID:23742842
- Snrpd3 (small nuclear ribonucleoprotein D3 polypeptide): ISO PMID:17537823; ISO PMID:19239890
- Ddx39b (DExD-box helicase 39B): ISO PMID:23454554
- Srsf9 (serine and arginine rich splicing factor 9): ISO PMID:17537823; ISO PMID:19239890
- Qki (QKI, KH domain containing RNA binding): ISO PMID:23385723
- Srrm1 (serine and arginine repetitive matrix 1): ISO PMID:15145352; ISO PMID:17537823
- Sf3b6 (splicing factor 3B, subunit 6): ISO PMID:17537823
- Crnkl1 (crooked neck pre-mRNA splicing factor 1): IEA from KEGG; ISO PMID:23742842
- Ppig (peptidylprolyl isomerase G): ISO PMID:18544344
- Isy1 (ISY1 spliceosome associated protein): ISO PMID:23742842
- Hnrnpd (heterogeneous nuclear ribonucleoprotein D): ISO PMID:17537823
- Srsf6 (serine and arginine rich splicing factor 6): ISO PMID:17537823; ISO PMID:19239890
- Sf3b3 (splicing factor 3b, subunit 3): IEA from KEGG; ISO PMID:17537823
- Mbnl1 (muscleblind-like splicing regulator 1): ISO PMID:23498935
- Srrm4 (serine/arginine repetitive matrix 4): ISO PMID:23498935
- Srsf4 (serine and arginine rich splicing factor 4): ISO PMID:17537823; ISO PMID:19239890
- Ddx46 (DEAD-box helicase 46): IEA from KEGG; ISO PMID:23454554
- Hnrnpa1 (heterogeneous nuclear ribonucleoprotein A1): IEA from KEGG; ISO PMID:17537823; ISO PMID:19239890
- Snrpb2 (small nuclear ribonucleoprotein polypeptide B2): IEA from KEGG; ISO PMID:17537823
- Srsf2 (serine and arginine rich splicing factor 2): ISO PMID:17537823
- Syncrip (synaptotagmin binding, cytoplasmic RNA interacting protein): ISO PMID:17537823
- Dhx16 (DEAH-box helicase 16): IEA from KEGG; ISO PMID:23454554
- Dhx38 (DEAH-box helicase 38): IEA from KEGG; ISO PMID:23454554
- Hspa8 (heat shock protein family A (Hsp70) member 8): IEA from KEGG; ISO PMID:23742842
- Ctnnbl1 (catenin, beta like 1): IEA from KEGG; ISO PMID:23742842
- Snrpd1 (small nuclear ribonucleoprotein D1 polypeptide): IEA from KEGG; ISO PMID:17537823; ISO PMID:19239890
- Tial1 (Tia1 cytotoxic granule-associated RNA binding protein-like 1): ISO PMID:23385723
- Snrpb (small nuclear ribonucleoprotein polypeptides B and B1): IEA from KEGG; ISO PMID:17537823; ISO PMID:19239890
- Aqr (aquarius intron-binding spliceosomal factor): IEA from KEGG; ISO PMID:23742842
- Magohb (mago homolog B, exon junction complex subunit): IEA from KEGG; ISO PMID:15145352
- Rbm22 (RNA binding motif protein 22): IEA from KEGG; ISO PMID:23742842
- Dhx8 (DEAH-box helicase 8): IEA from KEGG; ISO PMID:23454554
- Srsf3 (serine and arginine rich splicing factor 3): ISO PMID:17537823
- Hnrnpl (heterogeneous nuclear ribonucleoprotein L): ISO PMID:17537823
- Xab2 (XPA binding protein 2): IEA from KEGG; ISO PMID:23742842
- Ptbp1 (polypyrimidine tract binding protein 1): ISO PMID:23385723
- Srsf1 (serine and arginine rich splicing factor 1): ISO PMID:17537823; ISO PMID:19239890
- Prpf8 (pre-mRNA processing factor 8): IEA from KEGG; ISO PMID:23592432
- Snrpa1 (small nuclear ribonucleoprotein polypeptide A'): ISO PMID:17537823
- Ptbp2 (polypyrimidine tract binding protein 2): ISO PMID:23498935
- Sf3b5 (splicing factor 3b, subunit 5): IEA from KEGG; ISO PMID:17537823
- Eftud2 (elongation factor Tu GTP binding domain containing 2): IEA from KEGG; ISO PMID:23454554; ISO PMID:23592432
- Lsm3 (LSM3 homolog, U6 small nuclear RNA and mRNA degradation associated): IEA from KEGG; ISO PMID:17537823; ISO PMID:19239890
- Srsf11 (serine and arginine rich splicing factor 11): ISO PMID:17537823
- Prpf4 (pre-mRNA splicing tri-snRNP complex factor PRPF4): IEA from KEGG; ISO PMID:19239890
- Prpf18 (pre-mRNA processing factor 18): IEA from KEGG; ISO PMID:24452469
- Snrnp70 (small nuclear ribonucleoprotein U1 subunit 70): IEA from KEGG; ISO PMID:23592432
- Srsf5 (serine and arginine rich splicing factor 5): ISO PMID:17537823; ISO PMID:19239890
- Hnrnpu (heterogeneous nuclear ribonucleoprotein U): IEA from KEGG; ISO PMID:17537823; ISO PMID:19239890
- Ppil1 (peptidylprolyl isomerase like 1): IEA from KEGG; ISO PMID:18544344; ISO PMID:23742842
- Prpf3 (pre-mRNA processing factor 3): IEA from KEGG; ISO PMID:19239890
- Rbm8a (RNA binding motif protein 8A): IEA from KEGG; ISO PMID:15145352
- Snrpd2 (small nuclear ribonucleoprotein D2 polypeptide): IEA from KEGG; ISO PMID:17537823; ISO PMID:19239890
- Ppie (peptidylprolyl isomerase E): IEA from KEGG; ISO PMID:18544344; ISO PMID:23742842
- Sf3b1 (splicing factor 3b, subunit 1): IEA from KEGG; ISO PMID:17537823
- Lsm8 (LSM8 homolog, U6 small nuclear RNA associated): ISO PMID:17537823; ISO PMID:19239890
- Hnrnpk (heterogeneous nuclear ribonucleoprotein K): IEA from KEGG; ISO PMID:17537823; ISO PMID:19239890
- Hnrnpc (heterogeneous nuclear ribonucleoprotein C): IEA from KEGG; ISO PMID:17537823; ISO PMID:19239890
- Hnrnpa2b1 (heterogeneous nuclear ribonucleoprotein A2/B1): ISO PMID:17537823
- Snrpg (small nuclear ribonucleoprotein polypeptide G): ISO PMID:17537823; ISO PMID:19239890
- Lsm4 (LSM4 homolog, U6 small nuclear RNA and mRNA degradation associated): IEA from KEGG; ISO PMID:17537823; ISO PMID:19239890
- Prpf31 (pre-mRNA processing factor 31): IEA from KEGG; ISO PMID:19239890
- Srsf12 (serine and arginine rich splicing factor 12): ISO PMID:17537823
- Snrnp200 (small nuclear ribonucleoprotein U5 subunit 200): ISO PMID:23454554; ISO PMID:23592432
- Snu13 (small nuclear ribonucleoprotein 13): IEA from KEGG; ISO PMID:19239890
- Sf3a2 (splicing factor 3A subunit 2): IEA from KEGG; ISO PMID:17537823
- Prpf19 (pre-mRNA processing factor 19): IEA from KEGG; ISO PMID:23742842
- Hnrnpm (heterogeneous nuclear ribonucleoprotein M): ISO PMID:17537823; ISO PMID:19239890
- Sf3a1 (splicing factor 3A subunit 1): IEA from KEGG; ISO PMID:17537823
- Ddx42 (DEAD-box helicase 42): IEA from KEGG; ISO PMID:17537823
- Hnrnph3 (heterogeneous nuclear ribonucleoprotein H3): ISO PMID:17537823
- Snrpe (small nuclear ribonucleoprotein polypeptide E): IEA from KEGG; ISO PMID:17537823; ISO PMID:19239890
- Rbmx (RNA binding motif protein, X-linked): IEA from KEGG; ISO PMID:17537823; ISO PMID:19239890
- Prpf6 (pre-mRNA processing factor 6): IEA from KEGG; ISO PMID:19239890
- Bud31 (BUD31 spliceosome associated protein): IEA from KEGG; ISO PMID:23742842
- Snw1 (SNW domain containing 1): IEA from KEGG; ISO PMID:23742842
- U2af1 (U2 small nuclear RNA auxiliary factor 1): ISO PMID:19239890
- Hnrnpr (heterogeneous nuclear ribonucleoprotein R): ISO PMID:17537823
- Hnrnpa0 (heterogeneous nuclear ribonucleoprotein A0): ISO PMID:17537823
- Sf3b4 (splicing factor 3B subunit 4): IEA from KEGG; ISO PMID:17537823
- Sf3a3 (splicing factor 3a, subunit 3): IEA from KEGG; ISO PMID:17537823
- U2af2 (U2 small nuclear RNA auxiliary factor 2): IEA from KEGG; ISO PMID:19239890
- Aar2 (AAR2 splicing factor): ISO PMID:23592432
- Syf2 (SYF2 pre-mRNA-splicing factor): IEA from KEGG; ISO PMID:23742842
- Ccdc12 (coiled-coil domain containing 12): IEA from KEGG; ISO PMID:23742842
- Rnps1 (RNA binding protein with serine rich domain 1): ISO PMID:15145352
- Sf3b2 (splicing factor 3b, subunit 2): IEA from KEGG; ISO PMID:17537823
- Txnl4a (thioredoxin-like 4A): ISO PMID:19239890
- Ppil2 (peptidylprolyl isomerase like 2): ISO PMID:18544344
- Srsf10 (serine and arginine rich splicing factor 10): ISO PMID:17537823; ISO PMID:19239890
- Srrm2 (serine/arginine repetitive matrix 2): ISO PMID:17537823
- Lsm6 (LSM6 homolog, U6 small nuclear RNA and mRNA degradation associated): IEA from KEGG; ISO PMID:17537823; ISO PMID:19239890
- Sf1 (splicing factor 1): ISO PMID:19239890
- Ddx23 (DEAD-box helicase 23): IEA from KEGG; ISO PMID:19239890; ISO PMID:23454554
- Snrpa (small nuclear ribonucleoprotein polypeptide A): IEA from KEGG; ISO PMID:23592432
- Cwc15 (CWC15 spliceosome-associated protein): IEA from KEGG; ISO PMID:23742842
- Pnn (pinin, desmosome associated protein): ISO PMID:15145352

Genes annotated directly: IEA from KEGG (41):
- Acin1 (apoptotic chromatin condensation inducer 1)
- Alyref (Aly/REF export factor)
- Cdc40 (cell division cycle 40)
- Cherp (calcium homeostasis endoplasmic reticulum protein)
- Ddx5 (DEAD-box helicase 5)
- Dhx15 (DEAH-box helicase 15)
- Hnrnpa3 (heterogeneous nuclear ribonucleoprotein A3)
- Hspa1a (heat shock protein family A (Hsp70) member 1A)
- Hspa1b (heat shock protein family A (Hsp70) member 1B)
- Hspa1l (heat shock protein family A (Hsp70) member 1 like)
- Hspa2 (heat shock protein family A (Hsp70) member 2)
- Lsm5 (LSM5 homolog, U6 small nuclear RNA and mRNA degradation associated)
- Magoh (mago homolog, exon junction complex subunit)
- Ncbp1 (nuclear cap binding protein subunit 1)
- Pcbp1 (poly(rC) binding protein 1)
- Phf5a (PHD finger protein 5A)
- Pigz (phosphatidylinositol glycan anchor biosynthesis, class Z)
- Pqbp1 (polyglutamine binding protein 1)
- Prpf38a (pre-mRNA processing factor 38A)
- Prpf38b (pre-mRNA processing factor 38B)
- Prpf40a (pre-mRNA processing factor 40A)
- Puf60 (poly-U binding splicing factor 60)
- Rbm17 (RNA binding motif protein 17)
- Rbm25 (RNA binding motif protein 25)
- Rbm25l1 (RNA binding motif protein 25-like 1)
- Rbmxl1 (Rbmx like 1)
- Sart1 (spliceosome associated factor 1, recruiter of U4/U6.U5 tri-snRNP)
- Smndc1 (survival motor neuron domain containing 1)
- Snrnp27 (small nuclear ribonucleoprotein U4/U6.U5 subunit 27)
- Snrnp40 (small nuclear ribonucleoprotein U5 subunit 40)
- Snu13l1 (small nuclear ribonucleoprotein 13 like 1)
- Tcerg1 (transcription elongation regulator 1)
- Thoc1 (THO complex subunit 1)
- Thoc2 (THO complex subunit 2)
- Thoc3 (THO complex subunit 3)
- Tra2a (transformer 2 alpha)
- Tra2b (transformer 2 beta)
- U2surp (U2 snRNP-associated SURP domain containing)
- Usp39 (ubiquitin specific peptidase 39)
- Wbp11 (WW domain binding protein 11)
- Zmat2 (zinc finger, matrin type 2)
